# diadenosine hexaphosphate catabolic process

Organism: Xenopus tropicalis
Source: Gene Ontology annotations
Aspect: biological process
Evidence codes: IBA biological aspect of ancestor

The chemical reactions and pathways resulting in the breakdown of diadenosine hexaphosphate.

Genes annotated directly (1):
- nudt4 (nudix hydrolase 4): involved in, IBA

Identifier: GO:1901909
Synonyms: diadenosine hexaphosphate catabolism; diadenosyl hexaphosphate breakdown; diadenosyl hexaphosphate catabolic process; diadenosyl hexaphosphate catabolism; diadenosyl hexaphosphate degradation
Parent terms: is a diadenosine polyphosphate catabolic process
